Compound: PD227696
Species: Homo sapiens
Database: Probes & Drugs

Targets (4):
- FTL (ferritin light chain): biochemical pActivity 6.0
- TP53 (tumor protein p53): biochemical pActivity 5.0
- MAPT (microtubule associated protein tau): biochemical pActivity 4.93
- TGR: biochemical pActivity 4.4
